Organism: Mus musculus
Source: miEAA, GO Annotations indirect mature

microRNAs (11):
- mmu-miR-26a-5p
- mmu-miR-362-5p
- mmu-miR-34b-5p
- mmu-miR-24-3p
- mmu-let-7b-5p
- mmu-miR-19b-3p
- mmu-miR-654-3p
- mmu-miR-301b-3p
- mmu-miR-7b-5p
- mmu-miR-466q
- mmu-miR-17-5p

microRNA set: heme transmembrane transporter activity (GO:0015232)
